Disease: neurodevelopmental disorder with microcephaly, seizures, and neonatal cholestasis
Species: Homo sapiens
Database: GenCC gene-disease validity submissions
Identifier: MONDO:0859216

Genes (1):
- VPS50 (VPS50 subunit of EARP/GARPII complex): limited (autosomal recessive, Ambry Genetics); strong (autosomal recessive, PanelApp Australia) PMID:34037727
